TERF1 (telomeric repeat binding factor 1)
Homo sapiens, ChEA3, Enrichr query co-occurrence library

Content: the 300 genes that most often appear with the factor in gene lists submitted for enrichment analysis

Co-occurring genes (297):
NCOA3 AURKB LRIG1 POLR1B CHEK2 BHLHE40 TOP2A PDPK1 EPRS1 MYC HOOK2 MCM3 DDR2 HOOK1 HNRNPU JUN JARID2 PARP1 CDK1 INSL6 FN1 EGR1 HMGB2 PSIP1 ECT2
SMC4 TMPO HELLS PIK3R1 CREB1 CCND1 DNPEP KIF11 POLR1G PRNP MCM6 RRM2 TCF7L2 CENPF AURKA DNMT3B TRIM24 BCLAF1 DEK COLEC11 MSH2 CTDSP2 FOS FANCA NASP
EZH2 NCOA2 RB1CC1 PXDN SIRT1 HSP90AA1 XPO1 HMGB1 PKN1 SOX2 HSPD1 PCNA KPNA2 YWHAZ PHC1 CCNA2 CCNB1 VIM SEPHS1 MKI67 NPM1 MSH6 HIF1A PLK1 RAD21
BUB1B NR3C1 MTF2 CDKN1A STAT1 PTMA CDK6 NOP58 CENPE CD44 CXCR4 BUB1 SMC2 HSPA8 ENAH HSPA4 HNRNPA2B1 NUF2 HMGA1 UCHL5 HMMR NAP1L1 RBM39 LBR SERPINB8
TXNIP CDC20 PSAT1 KIF23 MIS18BP1 SET LMNB1 IVNS1ABP MAD2L1 H2AX NUCLEOLIN ASPM GJA1 GNPDA1 MYBL2 SGK3 TRAF3 DLEC1 PRC1 EGFR TOP1 HNRNPD MATR3 MCM4 PCMTD1
THBS1 SUZ12 VSIG2 DNAJB6 SGK1 DUSP6 HSPA5 SRSF1 NUSAP1 ELOC PIGU TFRC DMTF1 BRCA1 GTPBP4 NEK2 CITED2 ZFP36L1 XRCC5 KLF4 CKS2 SUMO1 DTL SMC3 TCEA1P2
BIRC5 VRK1 CELSR1 FLNB SF3B1 FZD9 GMNN TPX2 ID2 SMARCA5 PMAIP1 PRKCSH HDAC2 TBL1XR1 TUBB2A FZD7 UBE2T DPYSL2 SERBP1 ITM2C WEE1 ATRX SOX4 ATAD2 AHCTF1
MDM2 IRS2 DST HNRNPA3 G2E3 SRSF3 BARD1 TPM1 DHX15 UBE2C CBX5 KIF20B RBPJ TOP2B TINAGL1 MRPS12 CKAP2 RABGAP1L JADE1 SYNCRIP KIF2C STMN1 TTK RACGAP1 SLC39A10
PTK2 DDIT4 DDX18 TRIP12 DBF4 MRPS7 PTEN NUCKS1 CCN2 CISD2 ID3 RNF4 ASNS ANLN ATP1B1 EXO1 RND3 MCM7 PRDM14 STAU2 ID1 ARTN UBC CDC6 HNRNPC
SKP2 EFNA2 MCM5 AASS UGP2 KLF6 NOP56 PITRM1 EP300 HSP90AB1 DUT CHEK1 GATD3 DUSP12 ARID5B PABPC1 USP1 BPTF TAGLN2 TPR RAD51 MBNL1 TACC3 CCNB2 AZIN1
ELOVL6 CTSC NFIB KPNB1 KDM5B SOAT2 BTG2 CSPP1 HSPE1 TK1 LRRFIP1 CACYBP SFPQ FBXO5 POLR3G VEGFA TGIF1 HSPA9 PTP4A3 GLUL MBD1 YWHAQ IGFBP3 RPS24 SRSF7
DHX9 ARFGEF1 IGFBP5 CCNE2 BCL2 SSB FXR1 GRB10 CALM1 ZMYND8 HSPH1 MAP4K4 BAZ2B NFE2L2 BLM MYB PNN DLGAP5 TARS1 MYBL1 HLTF SERPINE2
